Gene set: cardiac atrium development
Species: Homo sapiens
Database: Harmonizome dataset GO Biological Process Annotations 2025
Link: http://amigo.geneontology.org/amigo/term/GO:0003230
Set type: biological process
Association: gene-biological process associations from curated gene annotations
Measurement: association by literature curation

Genes (8):
- ANK2 (ankyrin 2)
- DAND5 (DAN domain BMP antagonist family member 5)
- DLL4 (delta like canonical Notch ligand 4)
- ENG (endoglin)
- GJA5 (gap junction protein alpha 5)
- MDM4 (MDM4 regulator of p53)
- NOTCH1 (notch receptor 1)
- NPHP3 (nephrocystin 3)
